Disease: Mullegama-Klein-Martinez syndrome
Species: Homo sapiens
Database: GenCC gene-disease validity submissions
Identifier: MONDO:0026722

Genes (1):
- STAG2 (STAG2 cohesin complex component): strong (x-linked, Ambry Genetics); strong (x-linked, Illumina) PMID:28296084 PMID:29263825; strong (x-linked, Labcorp Genetics (formerly Invitae)) PMID:28296084 PMID:30951195; strong (x-linked, PanelApp Australia) PMID:28296084 PMID:29263825; 1 more
